Organism: Homo sapiens
Source: Probes & Drugs

Targets (5):
- ROCK1 (Rho associated coiled-coil containing protein kinase 1): biochemical pActivity 7.44
- PKN2 (protein kinase N2): biochemical pActivity 6.01
- PRKCQ (protein kinase C theta): biochemical pActivity 6.11
- PRKCH (protein kinase C eta): biochemical pActivity 6.29
- ROCK2 (Rho associated coiled-coil containing protein kinase 2): biochemical pActivity 7.85

Compound: PD128948
